Organism: Mus musculus (genes given as human orthologs)
Source: Harmonizome dataset ENCODE Histone Modification Site Profiles
Set type: histone modification site profile
Association: gene-histone modification site profile associations by modification of histone near gene in cell line
Measurement: histone DNA-binding by ChIP-seq

Genes (2164):
A4GALT, AAAS, AAK1, AAMDC, AAR2, AARS1, AARS2, AARSD1, AASDH, AASDHPPT, ABCA1, ABCA7, ABCA8, ABCA9, ABCB10, ABCB7, ABCB8, ABCC1, ABCC10, ABCC4, ABCC5, ABCC9, ABCD1, ABCD2, ABCD3,
ABCD4, ABCE1, ABCF1, ABCF2, ABCF3, ABCG2, ABHD1, ABHD10, ABHD11, ABHD12, ABHD13, ABHD14A, ABHD14B, ABHD15, ABHD16A, ABHD17B, ABHD17C, ABHD2, ABHD4, ABHD5, ABHD6, ABHD8, ABI1, ABI2, ABI3,
ABL1, ABL2, ABLIM1, ABLIM3, ABRACL, ABT1, ACAA1, ACAA2, ACACA, ACACB, ACAD10, ACAD11, ACAD8, ACAD9, ACADL, ACADM, ACADS, ACADSB, ACADVL, ACAP2, ACAP3, ACAT1, ACAT2, ACBD3, ACBD4,
ACBD5, ACBD6, ACCS, ACD, ACER2, ACER3, ACIN1, ACLY, ACO1, ACO2, ACOT11, ACOT12, ACOT13, ACOT2, ACOT4, ACOT7, ACOT8, ACOT9, ACOX1, ACOX3, ACP2, ACP5, ACP6, ACSF2, ACSF3,
ACSL1, ACSL3, ACSL4, ACSL5, ACSM5, ACSS1, ACSS3, ACTA2, ACTB, ACTG1, ACTL6A, ACTMAP, ACTN1, ACTN4, ACTR10, ACTR1A, ACTR1B, ACTR2, ACTR3, ACTR5, ACTR6, ACTR8, ACVR1, ACVR1B, ACVR1C,
ACVR2A, ACVR2B, ACVRL1, ACY3, ACYP1, ACYP2, ADAM10, ADAM12, ADAM15, ADAM17, ADAM19, ADAM9, ADAMTS1, ADAMTS10, ADAMTS12, ADAMTS5, ADAMTS6, ADAMTSL4, ADAP2, ADARB1, ADAT2, ADAT3, ADCK1, ADCK2, ADCK5,
ADCY10, ADCY3, ADCY4, ADCY6, ADCY9, ADCYAP1R1, ADD1, ADD3, ADGRA3, ADGRD1, ADGRE1, ADGRE5, ADGRF5, ADGRG3, ADGRL4, ADH1A, ADHFE1, ADI1, ADIG, ADIPOQ, ADIPOR1, ADIPOR2, ADISSP, ADK, ADM,
ADNP, ADNP2, ADO, ADORA1, ADORA2A, ADORA3, ADPGK, ADPRH, ADPRM, ADPRS, ADRA1A, ADRB1, ADRB2, ADRB3, ADRM1, ADSL, ADSS1, ADSS2, ADTRP, AEBP2, AFAP1, AFAP1L1, AFF1, AFF4, AFG3L1P,
AFG3L2, AFTPH, AGA, AGAP3, AGBL3, AGBL5, AGER, AGFG1, AGFG2, AGGF1, AGK, AGL, AGMO, AGO2, AGO3, AGPAT1, AGPAT3, AGPAT4, AGPAT5, AGPS, AGRN, AGTPBP1, AGTR1, AGTRAP, AHCTF1,
AHCY, AHCYL1, AHCYL2, AHDC1, AHI1, AHR, AHSA1, AHSA2P, AIFM1, AIG1, AIMP1, AIP, AIRN, AJUBA, AK1, AK2, AK3, AK8, AKAP1, AKAP10, AKAP11, AKAP13, AKAP3, AKAP7, AKAP8,
AKAP8L, AKAP9, AKIRIN1, AKIRIN2, AKNA, AKR1A1, AKR1B1, AKR1B10, AKR1E2, AKT1, AKT1S1, AKT2, AKTIP, ALAD, ALAS1, ALDH16A1, ALDH1L1, ALDH2, ALDH3A2, ALDH3B1, ALDH3B2, ALDH4A1, ALDH6A1, ALDH7A1, ALDH9A1,
ALDOA, ALG12, ALG14, ALG2, ALG3, ALG5, ALG9, ALKBH1, ALKBH2, ALKBH3, ALKBH5, ALKBH6, ALKBH8, ALOX5, ALOX5AP, ALOXE3, ALPK1, ALPK3, ALS2, ALS2CL, ALYREF, AMACR, AMBRA1, AMDHD2, AMER1,
AMFR, AMIGO2, AMMECR1, AMMECR1L, AMN1, AMOTL1, AMOTL2, AMPD2, AMPD3, AMZ2, ANAPC1, ANAPC10, ANAPC11, ANAPC13, ANAPC15, ANAPC16, ANAPC2, ANAPC4, ANAPC5, ANAPC7, ANG, ANGPT1, ANGPT2, ANGPTL1, ANGPTL2,
ANGPTL4, ANGPTL8, ANKFY1, ANKH, ANKHD1, ANKIB1, ANKLE2, ANKMY2, ANKRA2, ANKRD10, ANKRD11, ANKRD12, ANKRD13A, ANKRD13C, ANKRD13D, ANKRD16, ANKRD17, ANKRD2, ANKRD23, ANKRD24, ANKRD26, ANKRD28, ANKRD34A, ANKRD37, ANKRD39,
ANKRD40, ANKRD42, ANKRD44, ANKRD49, ANKRD50, ANKRD52, ANKRD9, ANKS1A, ANKS3, ANKZF1, ANLN, ANO1, ANO10, ANO6, ANO8, ANP32A, ANP32B, ANP32E, ANTXR1, ANTXR2, ANXA1, ANXA11, ANXA2, ANXA3, ANXA4,
ANXA5, ANXA6, ANXA7, AOAH, AOC3, AOX1, AP1AR, AP1G1, AP1G2, AP1M1, AP1S2, AP2A1, AP2A2, AP2B1, AP2M1, AP2S1, AP3B1, AP3D1, AP3M1, AP3S1, AP3S2, AP4B1, AP4E1, AP4M1, AP4S1,
AP5B1, AP5M1, AP5S1, AP5Z1, APAF1, APBA1, APBA3, APBB1IP, APBB3, APC, APC2, APEH, APEX1, APEX2, APH1A, API5, APIP, APLNR, APLP2, APMAP, APOBEC1, APOBEC3B, APOBEC4, APOBR, APOC1,
APOC2, APOD, APOE, APOL6, APOLD1, APOO, APOOL, APP, APPBP2, APPL1, APPL2, APRT, APTX, AQP1, AQP7, ARAF, ARAP2, ARAP3, ARC, ARCN1, AREL1, ARF1, ARF4, ARF5, ARF6,
ARFGAP1, ARFGAP2, ARFGAP3, ARFGEF1, ARFGEF2, ARFIP1, ARFIP2, ARFRP1, ARG1, ARGLU1, ARHGAP1, ARHGAP10, ARHGAP11A, ARHGAP12, ARHGAP15, ARHGAP17, ARHGAP18, ARHGAP21, ARHGAP22, ARHGAP23, ARHGAP24, ARHGAP25, ARHGAP26, ARHGAP27, ARHGAP28,
ARHGAP29, ARHGAP30, ARHGAP31, ARHGAP35, ARHGAP4, ARHGAP42, ARHGAP8, ARHGAP9, ARHGDIA, ARHGDIB, ARHGEF1, ARHGEF10, ARHGEF11, ARHGEF12, ARHGEF15, ARHGEF17, ARHGEF18, ARHGEF2, ARHGEF25, ARHGEF26, ARHGEF28, ARHGEF3, ARHGEF37, ARHGEF40, ARHGEF5,
ARHGEF6, ARHGEF9, ARID1B, ARID2, ARID3A, ARID4A, ARID4B, ARID5A, ARID5B, ARIH1, ARIH2, ARK2N, ARL1, ARL10, ARL11, ARL13B, ARL14EP, ARL14EPL, ARL15, ARL2, ARL2BP, ARL4A, ARL4C, ARL5A, ARL5B,
ARL6, ARL6IP1, ARL6IP4, ARL6IP5, ARL6IP6, ARL8A, ARL8B, ARMC1, ARMC5, ARMC6, ARMC7, ARMC8, ARMC9, ARMCX1, ARMCX3, ARMCX5, ARMH1, ARMH3, ARNT, ARPC1A, ARPC1B, ARPC2, ARPC3, ARPC4, ARPC5,
ARPC5L, ARRB1, ARRB2, ARRDC2, ARRDC3, ARRDC4, ARRDC5, ARSA, ARSB, ARSG, ARSI, ARSK, ART3, ARV1, AS3MT, ASAH1, ASAH2, ASAP1, ASAP2, ASB15, ASB3, ASCC1, ASCC2, ASCC3, ASF1A,
ASGR2, ASPA, ASPG, ASPH, ASPN, ASPSCR1, ASS1, ASTE1, ASXL1, ASXL2, ASXL3, ATAD1, ATAD2, ATAD2B, ATAD3A, ATAT1, ATE1, ATF1, ATF2, ATF3, ATF4, ATF5, ATF6, ATF7, ATF7IP,
ATG10, ATG101, ATG12, ATG13, ATG14, ATG16L1, ATG16L2, ATG2A, ATG2B, ATG3, ATG4A, ATG4B, ATG4C, ATG4D, ATG5, ATG7, ATG9A, ATL1, ATL2, ATL3, ATN1, ATOH8, ATOX1, ATP10D, ATP11A,
ATP11B, ATP11C, ATP13A1, ATP13A2, ATP13A3, ATP1A1, ATP1A2, ATP1B3, ATP2A2, ATP2B1, ATP5F1A, ATP5F1B, ATP5F1C, ATP5F1D, ATP5F1E, ATP5IF1, ATP5MC2, ATP5MC3, ATP5ME, ATP5MF, ATP5MG, ATP5MJ, ATP5PB, ATP5PD, ATP5PF,
ATP5PO, ATP6AP1, ATP6AP2, ATP6V0A1, ATP6V0A2, ATP6V0B, ATP6V0C, ATP6V0D1, ATP6V0E1, ATP6V1A, ATP6V1B2, ATP6V1C1, ATP6V1D, ATP6V1E1, ATP6V1F, ATP6V1G1, ATP6V1G2, ATP6V1H, ATP7A, ATP8A1, ATP8B1, ATP8B2, ATP8B4, ATP9A, ATPAF1,
ATPAF2, ATRAID, ATRIP, ATRN, ATRNL1, ATRX, ATXN1, ATXN10, ATXN1L, ATXN2, ATXN2L, ATXN3, ATXN7, ATXN7L1, ATXN7L2, ATXN7L3, ATXN7L3B, AUH, AUP1, AURKA, AURKAIP1, AURKB, AVEN, AVL9, AVPI1,
AVPR1A, AXIN1, AXL, AZI2, AZIN1, B2M, B3GALNT1, B3GALT2, B3GALT4, B3GALT6, B3GAT3, B3GLCT, B3GNT2, B3GNT3, B3GNT8, B3GNT9, B4GALNT1, B4GALNT4, B4GALT1, B4GALT3, B4GALT4, B4GALT7, B9D1, B9D2, BABAM1,
BABAM2, BACH1, BAD, BAG1, BAG3, BAG4, BAG5, BAG6, BAHCC1, BAIAP3, BAK1, BANF1, BANP, BAP1, BATF3, BAX, BAZ1A, BAZ1B, BAZ2A, BAZ2B, BBIP1, BBLN, BBOF1, BBS10, BBS12,
BBS2, BBS4, BBX, BCAM, BCAP29, BCAP31, BCAR1, BCAR3, BCAS2, BCAT2, BCCIP, BCDIN3D, BCHE, BCKDHA, BCKDK, BCL10, BCL2, BCL2L1, BCL2L10, BCL2L11, BCL2L12, BCL2L13, BCL2L2, BCL3, BCL6,
BCL7A, BCL7B, BCL7C, BCL9, BCL9L, BCLAF1, BCLAF3, BCO2, BCOR, BCORL1, BCR, BCS1L, BDP1, BECN1, BEND3, BEND7, BET1, BFAR, BGN, BHLHE41, BICC1, BICD2, BID, BIN1, BIN3,
BIRC3, BIRC5, BIRC6, BIVM, BKGD, BLCAP, BLMH, BLNK, BLOC1S1, BLOC1S3, BLOC1S4, BLOC1S5, BLOC1S6, BLVRA, BLZF1, BMAL1, BMI1, BMP2, BMP2K, BMPER, BMPR1A, BMPR2, BMS1, BNC2, BNIP1,
BNIP2, BNIP3, BNIP3L, BOC, BOD1L1, BOK, BOLA1, BOLA2, BOLA3, BOP1, BORCS6, BORCS7, BPHL, BPNT1, BPTF, BRAF, BRAP, BRAT1, BRCA1, BRCA2, BRCC3, BRD1, BRD2, BRD3, BRD4,
BRD7, BRD8, BRD9, BRF1, BRI3BP, BRIP1, BRIX1, BRK1, BRMS1, BRMS1L, BRPF1, BRPF3, BRWD1, BRWD3, BSCL2, BSDC1, BSG, BST2, BTAF1, BTBD1, BTBD10, BTBD19, BTBD2, BTBD3, BTBD6,
BTBD7, BTBD8, BTBD9, BTC, BTD, BTF3, BTF3L4, BTG1, BTG2, BTK, BTNL2, BTNL9, BUB1B, BUB3, BUD13, BUD31, BYSL, BZW1, BZW2, C10orf105, C10orf88, C11orf24, C11orf58, C11orf68, C11orf71,
C11orf86, C11orf91, C12orf57, C12orf60, C14orf119, C14orf180, C14orf93, C15orf40, C15orf61, C15orf62, C16orf54, C16orf90, C17orf100, C17orf67, C17orf75, C17orf78, C18ORF21, C18orf32, C18orf54, C19orf25, C19orf38, C19orf44, C19orf53, C19orf81, C1D,
C1GALT1, C1GALT1C1, C1orf115, C1orf174, C1orf35, C1orf52, C1orf54, C1orf74, C1QA, C1QBP, C1QC, C1QTNF1, C1QTNF6, C1QTNF7, C1RL, C1S, C20orf96, C21orf91, C2CD2, C2CD2L, C2CD3, C2CD5, C2orf42, C2orf68, C2orf76,
C3, C3AR1, C3orf18, C3orf38, C3orf70, C4orf46, C5AR1, C5orf15, C5orf24, C5orf34, C5orf63, C6orf120, C6orf136, C6orf141, C6orf47, C6orf62, C6orf89, C8G, C8orf33, C8orf34, C8orf48, C8orf58, C8orf74, C8orf76, C8orf82,
C9orf40, C9orf43, C9orf72, C9orf85, CA11, CA13, CA3, CA4, CA5B, CA6, CA8, CAAP1, CAB39, CAB39L, CABCOCO1, CABIN1, CABLES1, CABLES2, CABP1, CACFD1, CACNB1, CACTIN, CACUL1, CACYBP, CAGE1,
CALCRL, CALD1, CALHM2, CALM1, CALM2, CALM3, CALR, CALR3, CALU, CAMK1, CAMK1D, CAMK2D, CAMK2G, CAMK2N1, CAMKK2, CAMKMT, CAMLG, CAMSAP2, CAMSAP3, CAMTA1, CAMTA2, CAND1, CANT1, CANX, CAP1,
CAP2, CAPG, CAPN1, CAPN10, CAPN12, CAPN2, CAPN3, CAPN5, CAPN7, CAPNS1, CAPRIN1, CAPZA1, CAPZA2, CAPZB, CARD10, CARD19, CARD6, CARD9, CARF, CARHSP1, CARM1, CARNMT1, CARS1, CARS2, CASC3,
CASD1, CASK, CASP1, CASP12, CASP3, CASP6, CASP7, CASP8, CASP8AP2, CASP9, CASQ1, CASS4, CAST, CAT, CATSPER2, CAV1, CAV2, CBFA2T2, CBFB, CBL, CBLB, CBLL1, CBLN3, CBR1, CBR4,
CBX1, CBX3, CBX5, CBX8, CBY1, CC2D1B, CC2D2A, CCAR1, CCAR2, CCDC102A, CCDC107, CCDC117, CCDC12, CCDC122, CCDC124, CCDC125, CCDC127, CCDC134, CCDC137, CCDC138, CCDC14, CCDC141, CCDC142, CCDC148, CCDC15,
CCDC157, CCDC159, CCDC166, CCDC17, CCDC171, CCDC174, CCDC18, CCDC25, CCDC28A, CCDC3, CCDC43, CCDC47, CCDC50, CCDC51, CCDC59, CCDC6, CCDC62, CCDC69, CCDC71, CCDC71L, CCDC77, CCDC80, CCDC85A, CCDC85B, CCDC88A,
CCDC88B, CCDC88C, CCDC9, CCDC90B, CCDC91, CCDC93, CCDC97, CCDC9B, CCER1, CCL11, CCL2, CCL25, CCL7, CCM2, CCM2L, CCN1, CCN2, CCNC, CCND1, CCND2, CCNE2, CCNG2, CCNH, CCNI, CCNJ,
CCNK, CCNL1, CCNL2, CCNT1, CCNT2, CCNY, CCNYL1, CCP110, CCR5, CCRL2, CCSER2, CCT2, CCT3, CCT4, CCT5, CCT6A, CCT6B, CCT7, CCT8, CCZ1, CD14, CD151, CD164, CD180, CD1D,
CD200, CD200R1, CD248, CD274, CD276, CD2AP, CD2BP2, CD300A, CD300C, CD300LB, CD300LD, CD302, CD33, CD36, CD37, CD38, CD40, CD44, CD46, CD47, CD48, CD52, CD53, CD55, CD63,
CD74, CD83, CD84, CD86, CD9, CD93, CD99L2, CDA, CDADC1, CDAN1, CDC123, CDC14A, CDC16, CDC20, CDC25A, CDC26, CDC27, CDC34, CDC37, CDC37L1, CDC40, CDC42, CDC42BPA, CDC42BPB, CDC42BPG,
CDC42EP1, CDC42EP2, CDC42EP3, CDC42EP4, CDC42EP5, CDC42SE1, CDC42SE2, CDC45, CDC5L, CDC73, CDCA2, CDCA3, CDCA4, CDCA7, CDH13, CDH2, CDH5, CDIN1, CDIP1, CDIPT, CDK10, CDK11B, CDK12, CDK13, CDK14,
CDK16, CDK17, CDK18, CDK2, CDK20, CDK2AP1, CDK2AP2, CDK4, CDK5, CDK5RAP1, CDK6, CDK7, CDK8, CDK9, CDKAL1, CDKL2, CDKL3, CDKN1B, CDKN1C, CDKN2AIP, CDKN2C, CDNF, CDO1, CDPF1, CDR2,
CDR2L, CDS1, CDS2, CDSN, CDT1, CDV3, CEACAM1, CEBPA, CEBPD, CEBPE, CEBPG, CECR2, CELA1, CELF1, CELF4, CENATAC, CENPA, CENPB, CENPE, CENPI, CENPK, CENPL, CENPN, CENPO, CENPP,
CENPQ, CEP120, CEP15, CEP162, CEP19, CEP250, CEP295, CEP350, CEP41, CEP44, CEP57, CEP57L1, CEP63, CEP68, CEP72, CEP76, CEP83, CEP85L, CEP95, CEPT1, CERK, CERS2, CERS4, CERS5, CERT1,
CES1, CETN2, CETN3, CFAP100, CFAP119, CFAP184, CFAP210, CFAP298, CFAP300, CFAP418, CFAP45, CFAP52, CFAP68, CFAP96, CFB, CFD, CFL1, CFL2, CFLAR, CFP, CGGBP1, CGNL1, CGRRF1, CHAC2, CHAMP1,
CHCHD1, CHCHD10, CHCHD2, CHCHD3, CHCHD4, CHCHD5, CHD1, CHD1L, CHD2, CHD3, CHD4, CHD7, CHD9, CHEK1, CHERP, CHIC2, CHID1, CHKB, CHM, CHMP1A, CHMP1B, CHMP2A, CHMP3, CHMP4B, CHMP5,
CHMP6, CHMP7, CHN2, CHORDC1, CHP1, CHP2, CHPF2, CHPT1, CHRAC1, CHRNA2, CHRNB1, CHST1, CHST11, CHST15, CHST7, CHSY1, CHTF8, CHTOP, CHUK, CHURC1, CIAO1, CIAPIN1, CIART, CIB2, CIC,
CIDEA, CIDEC, CIITA, CIMIP6, CINP, CIPC, CIRBP, CIRSR, CISD1, CISD2, CISD3, CISH, CITED2, CIZ1, CKAP2L, CKS1B, CLASP1, CLASP2, CLASRP, CLCA2, CLCC1, CLCN2, CLCN4, CLCN5, CLCN6,
CLCN7, CLDN12, CLDN25, CLDN5, CLEC10A, CLEC11A, CLEC12A, CLEC14A, CLEC16A, CLEC1A, CLEC2D, CLEC3B, CLEC4A, CLEC4C, CLEC9A, CLHC1, CLIC1, CLIC4, CLIC5, CLINT1, CLIP1, CLIP2, CLIP3, CLK1, CLK2,
CLK3, CLK4, CLMB, CLN3, CLN5, CLN8, CLNS1A, CLOCK, CLP1, CLPP, CLPTM1, CLPTM1L, CLPX, CLTA, CLTB, CLTC, CLUH, CLYBL, CMAS, CMC1, CMC2, CMIP, CMKLR1, CMPK1, CMPK2,
CMTM3, CMTM4, CMTM6, CMTM7, CMTM8, CMTR1, CMYA5, CNBD2, CNBP, CNEP1R1, CNIH1, CNIH4, CNKSR3, CNN2, CNN3, CNNM3, CNNM4, CNOT1, CNOT2, CNOT3, CNOT4, CNOT6, CNOT6L, CNOT8, CNP,
CNPPD1, CNPY2, CNPY3, CNPY4, CNRIP1, CNST, CNTD1, CNTLN, CNTROB, COA3, COA4, COA5, COA6, COA7, COA8, COASY, COBLL1, COG1, COG2, COG3, COG4, COG5, COG8, COIL, COL15A1,
COL1A1, COL1A2, COL27A1, COL3A1, COL4A1, COL4A2, COL5A1, COL5A2, COL5A3, COL6A1, COL6A2, COL6A3, COL8A1, COLGALT1, COLGALT2, COMMD1, COMMD2, COMMD3, COMMD4, COMMD5, COMMD6, COMMD7, COMMD8, COMT, COMTD1,
COPA, COPB1, COPE, COPG2, COPS2, COPS3, COPS5, COPS6, COPS7A, COPS7B, COPS8, COPZ2, COQ10B, COQ3, COQ4, COQ5, COQ6, COQ7, COQ8B, COQ9, CORO1A, CORO1B, CORO1C, CORO2B, CORO6,
CORO7, COTL1, COX10, COX11, COX15, COX16, COX17, COX18, COX19, COX20, COX4I1, COX5A, COX5B, COX6A1, COX6B1, COX6C, COX7A1, COX7A2, COX7A2L, COX7B, COX7C, COX8A, COX8BP, CP, CPEB1,
CPEB2, CPEB3, CPEB4, CPED1, CPN2, CPNE1, CPNE3, CPNE8, CPPED1, CPQ, CPSF2, CPSF3, CPSF4, CPSF4L, CPSF6, CPSF7, CPT2, CPTP, CR1L, CRADD, CRAMP1, CRAT, CRCP, CREB1, CREB3,
CREB3L2, CREB5, CREBBP, CREBL2, CREBRF, CREBZF, CRELD1, CRELD2, CRIM1, CRIPT, CRISPLD1, CRK, CRKL, CRLF2, CRLF3, CRLS1, CROCC, CRTC2, CRTC3, CRY1, CRYAB, CRYBG1, CRYL1, CRYZ, CRYZL1,
CS, CSDE1, CSE1L, CSF1, CSF1R, CSF2RA, CSF2RB, CSF2RBP1, CSF3R, CSGALNACT1, CSGALNACT2, CSK, CSNK1A1, CSNK1D, CSNK1E, CSNK1G2, CSNK1G3, CSNK2A1, CSNK2B, CSPG4, CSPP1, CSRNP1, CSRNP2, CSRP1, CSRP2,
CST3, CSTB, CSTF1, CSTF2, CSTF2T, CSTF3, CTBP1, CTBP2, CTBS, CTC1, CTCF, CTCFL, CTDNEP1, CTDP1, CTDSP1, CTDSP2, CTDSPL, CTDSPL2, CTF1, CTIF, CTNNA1, CTNNAL1, CTNNB1, CTNND1, CTNS,
CTPS1, CTPS2, CTR9, CTSA, CTSB, CTSC, CTSD, CTSF, CTSH, CTSK, CTSL, CTSO, CTSS, CTSZ, CTTN, CTTNBP2NL, CTU1, CTU2, CUEDC1, CUEDC2, CUL1, CUL2, CUL3, CUL4A, CUL5,
CUL7, CUTA, CUTC, CUX1, CWC15, CWC22, CWC25, CWC27, CWF19L1, CWF19L2, CXADR, CXCL1, CXCL10, CXCL12, CXCL16, CXCL9, CXCR1, CXCR4, CXorf38, CXXC1, CXXC4, CXXC5, CYB561, CYB561A3, CYB561D1,
CYB561D2, CYB5A, CYB5B, CYB5D1, CYB5D2, CYB5R1, CYB5R3, CYB5R4, CYBA, CYBC1, CYC1, CYCS, CYFIP1, CYGB, CYLD, CYP1B1, CYP20A1, CYP27A1, CYP2F1, CYP2J2, CYP2U1, CYP4B1, CYP4F2, CYP4F3, CYP4V2,
CYP51A1, CYS1, CYSLTR1, CYTH1, CYTH2, CYTH3, CYTH4, CYTIP, CZIB, D2HGDH, DAAM1, DAAM2, DACH1, DAD1, DAG1, DAGLB, DANCR, DAND5, DAP, DAP3, DAPK2, DAPK3, DAPP1, DARS1, DARS2,
DAXX, DAZAP1, DAZAP2, DBI, DBNDD2, DBNL, DBR1, DBT, DCAF10, DCAF11, DCAF12, DCAF13, DCAF17, DCAF5, DCAF6, DCAF8, DCAKD, DCBLD1, DCHS1, DCLK1, DCLK2, DCLRE1A, DCLRE1B, DCLRE1C, DCN,
DCP1A, DCP1B, DCPH1, DCPS, DCTN1, DCTN2, DCTN4, DCTN5, DCTN6, DCUN1D1, DCUN1D2, DCUN1D3, DCUN1D5, DDAH1, DDAH2, DDB1, DDB2, DDHD1, DDHD2, DDI2, DDIAS, DDIT3, DDIT4, DDO, DDRGK1,
DDT, DDX1, DDX11, DDX17, DDX19A, DDX20, DDX21, DDX23, DDX27, DDX28, DDX31, DDX39A, DDX39B, DDX3X, DDX3Y, DDX42, DDX46, DDX47, DDX49, DDX5, DDX50, DDX52, DDX54, DDX55, DDX56,
DDX59, DDX6, DDX60, DEAF1, DECR1, DECR2, DEDD, DEDD2, DEF6, DEF8, DEGS1, DEK, DENND1A, DENND1B, DENND1C, DENND2A, DENND3, DENND4A, DENND4B, DENND4C, DENND5A, DENND5B, DENND6A, DENND6B, DENR,
DEPDC5, DEPTOR, DERL1, DERL2, DES, DESI2, DET1, DGAT1, DGAT2, DGCR2, DGCR8, DGKA, DGKD, DGKE, DGKH, DGKQ, DGKZ, DGLUCY, DGUOK, DHCR7, DHDH, DHFR, DHODH, DHPS, DHRS1,
DHRS11, DHRS3, DHRS4, DHRS7, DHRS7B, DHRS9, DHX15, DHX29, DHX30, DHX32, DHX33, DHX34, DHX35, DHX37, DHX38, DHX40, DHX57, DHX58, DHX8, DHX9, DIABLO, DIAPH1, DICER1, DIDO1, DIMT1,
DIO2, DIP2A, DIP2B, DIP2C, DIPK2A, DIPK2B, DIS3L, DIS3L2, DISC1, DKC1, DLAT, DLC1, DLD, DLEC1, DLEU2, DLG1, DLG2, DLG5, DLL4, DLST, DMAC2, DMAC2L, DMAP1, DMPK, DMRT2,
DMTF1, DMTN, DMWD, DMXL1, DNAAF19, DNAAF2, DNAAF9, DNAH1, DNAH6, DNAI1, DNAI7, DNAJA1, DNAJA2, DNAJA3, DNAJA4, DNAJB1, DNAJB12, DNAJB14, DNAJB2, DNAJB4, DNAJB6, DNAJB9, DNAJC1, DNAJC10, DNAJC11,
DNAJC12, DNAJC13, DNAJC14, DNAJC15, DNAJC17, DNAJC18, DNAJC19, DNAJC2, DNAJC21, DNAJC25, DNAJC27, DNAJC3, DNAJC30, DNAJC4, DNAJC5, DNAJC7, DNAJC8, DNAJC9, DNAL4, DNASE1L1, DNASE2, DNLZ, DNM1L, DNM2, DNM3OS,
DNMBP, DNMT3A, DNPEP, DNTTIP1, DNTTIP2, DOCK1, DOCK11, DOCK2, DOCK4, DOCK8, DOCK9, DOHH, DOK1, DOK2, DOK3, DOK4, DOLPP1, DONSON, DOP1A, DOT1L, DPAGT1, DPEP1, DPEP2, DPF2, DPF3,
DPH3, DPH5, DPH6, DPM1, DPM2, DPM3, DPP8, EMSY, ERG28, ESS2, FAAP20, FAM174C, FAM241A, FERRY3, FIRRM, FMC1, FNDC11, FSAF1, GET3, GON7, GPAT3, GPAT4, GRK2, GRK3, HAPSTR1,
HDHD5, HDIP1, HIKESHI, IFT38, IFTAP, ILRUN, INTS11, INTS13, INTS15, INTS6L, KAT14, KICS2, KNL1, KYAT1, KYAT3, LMTK1, LRMDA, LTAP1, MACIR, MAIP1, MAPDA, METTL26, MIA2, MICOS13, MISO1,
MIX23, MOSMO, MTNAP1, MTRES1, NAXD, NAXE, NCBP3, NDUFAF8, NKAPD1, NOCT, ODR4, PALM2AKAP2, PAXX, PGGHG, PHAF1, PIERCE1, PJVK, POU2AF3, PRMT2IP, PRXL2C, QNG1, QTGAL, RAB5IF, RBIS, RIGI,
RIMOC1, RIOX1, RMC1, RMP64, SELENOH, SGF29, SHLD1, SLC49A4, SPACA9, SPINDOC, STEEP1, TCIM, TEDC1, TEDC2, TIMM29, TLE5, TMEM250, TMEM266, TMEM268, TMEM273, TRAPPC14, TRIR, TRMO, TSLIG2, TWNK,
UQCC4, UQCC6, UTP25, UTP4, VMA22, VPS35L, VSIR, WASHC3, WDCP, YJU2, YJU2B, ZFTA, ZFTRAF1, ZSWIM9

Gene set: H3K27ac_brown adipose tissue_mm9_1
